Set: h2afx
Species: Homo sapiens
Database: Harmonizome dataset GeneRIF Biological Term Annotations
Description: H2A histone family, member X. Histones are basic nuclear proteins that are responsible for the nucleosome structure of the chromosomal fiber in eukaryotes. Two molecules of each of the four core histones (H2A, H2B, H3, and H4) form an octamer, around which approximately 146 bp of DNA is wrapped in repeating units, called nucleosomes. The linker histone, H1, interacts with linker DNA between nucleosomes and functions in the compaction of chromatin into higher order structures. This gene encodes a member of the histone H2A family, and generates two transcripts through the use of the conserved stem-loop termination motif, and the polyA addition motif. [provided by RefSeq, Jul 2008] (NCBI Entrez Gene Database, 3014)
Set type: biological term
Association: gene-biological term associations from literature-supported statements describing functions of genes
Measurement: association by literature curation

Genes (5):
PCBP1 H2AX MIR24-2 TP53BP1 BCL2
